Set: FOXN3
Species: Homo sapiens
Database: Harmonizome dataset Pathway Commons Protein-Protein Interactions
Description: forkhead box N3. This gene is a member of the forkhead/winged helix transcription factor family. Checkpoints are eukaryotic DNA damage-inducible cell cycle arrests at G1 and G2. Checkpoint suppressor 1 suppresses multiple yeast checkpoint mutations including mec1, rad9, rad53 and dun1 by activating a MEC1-independent checkpoint pathway. Alternative splicing is observed at the locus, resulting in distinct isoforms. [provided by RefSeq, Jul 2008] (NCBI Entrez Gene Database, 1112)
Link: http://www.ncbi.nlm.nih.gov/gene/1112
Set type: interacting protein
Association: protein-protein associations from low-throughput or high-throughput protein-protein interaction data
Measurement: association by data aggregation

Genes (5):
EXOSC8, ELAVL1, SNW1, SRPK2, MEN1
